Conductive Hearing Loss
Mus musculus, Rat Genome Database disease ontology annotations

Hearing loss due to interference with the mechanical reception or amplification of sound to the COCHLEA. The interference is in the outer or middle ear involving the EAR CANAL; TYMPANIC MEMBRANE; or EAR OSSICLES.

Identifier: DOID:9003483
Parent terms: is a Hearing Loss
Child terms with annotated genes: multiple epiphyseal dysplasia with myopia and deafness (1); X-linked deafness 2 (3); Abruzzo-Erickson syndrome (1); CHIME syndrome (1); cardiospondylocarpofacial syndrome (1)
Evidence codes: IAGP association of genotype and phenotype; IMP mutant phenotype; ISO sequence orthology

Genes annotated directly (3):
- Eya1 (EYA transcriptional coactivator and phosphatase 1): ISO from CTD PMID:10471511
- Nog (noggin): IMP PMID:18096605
- Tbx1 (T-box 1): IAGP PMID:28105375

Further genes annotated to more specific terms (7):
- Col2a1 (collagen, type II, alpha 1)
- Gjb2 (gap junction protein, beta 2)
- Gjb6 (gap junction protein, beta 6)
- Map3k7 (mitogen-activated protein kinase kinase kinase 7)
- Pigl (phosphatidylinositol glycan anchor biosynthesis, class L)
- Pou3f4 (POU domain, class 3, transcription factor 4)
- Tbx22 (T-box 22)
